Organism: Homo sapiens
Source: Harmonizome dataset TISSUES Text-mining Tissue Protein Expression Evidence Scores
Set type: tissue
Association: protein-tissue associations from automated text-mining of biomedical literature
Measurement: association by text-mining

Genes (121):
BANF1, IL3, EPOR, CSF3R, TEC, IL4R, FCAMR, HLF, JAK2, CSF2RA, STAT5A, JAK1, CD79B, PAX5, TYK2, STAT5B, SPIC, IL2RA, DCP1A, MPL, IL7, TLE2, NPTN, STAT3, SPIB,
CIAPIN1, PAX2, RUNX1, IGHV3-30, DAXX, AFF1, GPX7, PRKCH, LY96, IL5RA, EPRS1, ETV6, FOS, RAG2, DOK1, TCF3, JAK3, STAT6, TLE4, CCNC, NFIL3, BCL2L1, CD180, IL6ST, LYN,
PIK3R2, CD19, IRF4, KITLG, LCK, IL10RA, ZC3H12D, ABL1, GRB2, CSF2, TLE1, XRCC4, IL2, IL11, CD38, IL5, POU2AF1, THPO, ACO1, AICDA, CCND2, BCR, BTK, IL12RB1, BCL3,
SRC, E2F1, FXYD5, PTPN11, NFKB1, LAT, AQP3, SP3, HTRA2, IL4, AKT1, CD22, LIG1, TLR4, HOXD9, SOCS3, CD79A, MALT1, CFLAR, BAX, ZHX2, ITK, EVPL, IFNAR2, AFF2,
CTRL, REL, PML, FYN, HOXA9, PTPRD, LIG4, PTPN12, NDUFA5, CDKN1B, TEF, RIPK1, LCP2, PTPRC, XRCC1, INSR, EBF1, CTCF, CASP3, HSPA4, HRAS

Gene set: pro-b-lymphocyte cell line
